GO term: alcohol sulfotransferase activity
Species: Rattus norvegicus
Database: Gene Ontology annotations
Description: Catalysis of the reaction: 3'-phosphoadenosine 5'-phosphosulfate + an alcohol = adenosine 3',5'-bisphosphate + an alkyl sulfate.
Identifier: GO:0004027
Synonyms: alcohol sulphotransferase activity
Parent terms: is a sulfotransferase activity
Child terms with annotated genes: cholesterol sulfotransferase activity (7)
Aspect: molecular function
Evidence codes: EXP inferred from experiment; IDA direct assay; IEA electronic annotation; ISO sequence orthology; ISS sequence or structural similarity

Genes annotated directly (5):
- Sult1c3 (sulfotransferase family 1C member 3): enables, ISO
- Sult2a1 (sulfotransferase family 2A member 1): enables, IDA PMID:15371299; IEA; ISS; ISO
- Sult2a2 (sulfotransferase family 2A, dehydroepiandrosterone (DHEA)-preferring, member 2): enables, EXP PMID:8033273; IEA
- Sult2a6 (sulfotransferase family 2A, dehydroepiandrosterone (DHEA)-preferring, member 6): enables, EXP PMID:2306259; IEA
- Sult2b1 (sulfotransferase family 2B member 1): enables, EXP PMID:16368200; IEA; ISO

Further genes annotated to more specific terms (6):
- Sult1c2a (sulfotransferase family 1C member 2A)
- LOC134480322 (sulfotransferase 1C2A-like)
- Sult1c2 (sulfotransferase family 1C member 2)
- LOC120093086 (sulfotransferase 1C2-like)
- LOC134480324 (sulfotransferase 1C2A-like)
- Sult1c2al1 (sulfotransferase family 1C member 2A like 1)
